Legionellosis
Homo sapiens, Enrichr library Rare Diseases GeneRIF ARCHS4 Predictions

Set type: genes associated with a disease
Resource: https://www.ncbi.nlm.nih.gov/gene/about-generif

Genes (200):
ARHGAP27, SECTM1, CXCL8, GBP2, SIRPB2, EFHD2, OGFRL1, STXBP2, DOK3, AMPD3, HCK, GPR84, TNFAIP2, WIPF1, VSIR, SIGLEC9, LGALS9, AOAH, FPR2, MX2, MEFV, CASP4, ACSL1, APOBR, IL17RA,
OSCAR, MPEG1, ADAM8, ARRB2, CYBB, THEMIS2, EMILIN2, DPEP2, ABTB1, SMAP2, TREML4, TMEM71, ADORA2A, LAPTM5, LILRB2, NAMPT, PELI1, VNN2, ITGAX, AC018755.18, DDX60L, IL1R2, RHOG, RASSF5, SIGLEC5,
ZC3H12A, SLC11A1, CR1, CLEC12A, LIPN, IL10RA, CTSS, HLA-E, HCAR2, PLAUR, CD300LB, TYMP, LILRA1, SLC15A3, HRH2, FGL2, SIRPB1, PLEK, PLBD1, GCA, FFAR2, FGR, ADGRE2, ARHGAP30, PIK3R5,
LILRB1, NFAM1, IRAK3, LILRA5, SPI1, RNF149, CD4, LILRB3, TBXAS1, ADGRE5, CD53, APBB1IP, SIRPA, NLRP3, SSH2, CSF2RB, STX11, NADK, MNDA, LYN, ARAP1, GMIP, LRRC25, ALOX5, NINJ1,
KDM6B, LITAF, ADGRG3, NPL, P2RY13, RASGRP4, CEACAM3, LCP2, PLEKHO2, TLR2, PLXNC1, NCF1, PSTPIP2, DENND3, TNIP1, STK40, CLEC7A, NCF2, WAS, C3AR1, CYTH4, EVI2B, ITGAM, NIBAN1, IRAK2,
DOCK2, RNF19B, ADGRE1, IGSF6, PTAFR, CLEC4E, PRKCD, PPP1R18, PILRA, CD300E, AQP9, CASP5, HCLS1, FERMT3, HLA-B, TREM1, CCR1, NOD2, PIK3AP1, FMNL1, MCL1, CD302, BCL3, FCGR2C, LILRA6,
LCP1, VASP, DOCK8, SLC43A2, NCF1C, RASSF2, BACH1, ADA2, GPSM3, TNFRSF10C, TREML3P, TNFRSF1B, NCF4, IRF1, CHST15, CXCR1, FCER1G, TCIRG1, MYO1F, ITM2B, NCF1B, CD68, TLR4, VAV1, AP5B1,
SIGLEC14, FCGR3A, CPPED1, PROK2, GLIPR2, FPR1, PLCB2, MS4A7, GLT1D1, C19orf38, APOBEC3A, NLRC4, CXCR2, IL6R, CFP, TLR1, IFNGR2, PTPRJ, TLR8, ELF4, BCL6, PTPRE, C5AR1, MXD1, HK3
